Organism: Homo sapiens
Source: miEAA, NPInter mature

microRNAs (6):
- hsa-miR-4313
- hsa-miR-107
- hsa-miR-4308
- hsa-miR-378c
- hsa-miR-4299
- hsa-miR-103a-2-5p

microRNA set: KLF15
